Phenotype: delayed ear emergence
Species: Mus musculus
Database: Mouse Genome Informatics, Mammalian Phenotype annotations of single-gene genotypes
Description: late onset of the growth of the outer ear
Identifier: MP:0000054
Synonyms: delayed ear elevation; delayed ear extroversion
Parent terms: is a abnormal outer ear morphology

Genes whose perturbation gives this phenotype (3):
- Ache (acetylcholinesterase): Ache<tm1Loc>/Ache<tm1Loc> PMID:10869390
- Foxp2 (forkhead box P2): Foxp2<tm1Bux>/Foxp2<tm1Bux> PMID:15983371
- Hoxa5 (homeobox A5): Hoxa5<tm1Rob>/Hoxa5<tm1Rob> PMID:12815622
